# HOXA3 (homeobox A3)

Organism: Homo sapiens
Source: ChEA3, Enrichr query co-occurrence library
Content: the 300 genes that most often appear with the factor in gene lists submitted for enrichment analysis

Co-occurring genes (298):
HOXA5 HOXA2 HOXA4 HOXA7 HOXB3 HOXA10 HOXA9 HOXA1 HOXA6 FOS MEIS2 PXDN HOXB2 HOXB5 EGR1 BHLHE40 MEIS1 DLEC1 HOXB6 HHAT DDR2 HOXC4 NR2F2 OSER1 AURKB
NCOA3 TINAGL1 HOXB4 NR2F1 THBS1 HOXC6 MECOM FOXC1 NFIB CYP1B1 RUNX1 PDGFRA KLF4 VSIG2 SOX4 NFIX DHRS3 JUN FN1 GATA6 EGR2 COL1A1 HOOK2 HOXA11 HOXB7
NFIA CCN1 IRX3 EBF3 ZFHX3 ADAMTS1 HOXC8 TNC GATA3 PTP4A3 SKAP2 LRIG1 SGK1 GATD3 CXCL10 SOX9 HOXB9 FGFR1 BACH2 DUSP6 PRDM16 FOSL2 IGFBP3 TBX3 TGFB2
EBF1 ID1 PITX2 FOSB CCND1 ATF3 COL5A1 LPAR1 SMAD7 JAG1 GDF15 VCAN FST TNS1 CXCL12 IGFBP5 EMP1 PRDM1 RUNX1T1 ZEB2 CAV1 ETS1 RUNX2 LOXL2 HOXB8
NOTCH1 MAFB SOCS2 HOXD3 TBX2 COL3A1 SMIM29 CCN2 SMAD3 WNT5A TFAP2A PITX1 DUSP12 ZBTB16 COL1A2 SYNPO TGFBI PMEPA1 CEBPB HOOK1 PPARG TIMP3 SNAI2 GATA2 ID3
CDK6 SLIT2 CCND2 RHOB CDKN1A HOXA13 HIC1 NPRL3 MN1 SFRP1 EFNA2 HOXD8 EFNB2 TAGLN CELSR1 MYLK FLNC FOSL1 CYP26B1 MAF BTG2 CREB5 FOXP1 FGFR2 ZFP36
ID2 HOXC5 JUNB TCF7L2 PRRX1 CAVIN1 LEF1 ZFP36L1 PBX1 GASK1B MSX1 SLIT1 CCDC80 ITM2C COL12A1 FZD2 RARB IER3 SOCS3 COL4A2 HMGA2 BCL11A ACTA2 NR5A2 PLPP3
ERRFI1 PCDH7 MMP2 PLAGL1 DCN TGFBR3 LTBP1 TXNIP PLAU THBS2 MRTFA POLR1G LIF SIX1 TNFAIP3 DDIT4 NAV2 IRF1 HOXC9 PTGS2 HOXD10 ADAMTS5 ADAM12 TWIST1 MEF2C
EPAS1 ANXA1 IGF2 GAS1 MYC SULF2 ADM SOX11 COL6A3 CNTN1 PCDHB16 FHL2 IRS2 DPYSL2 VIM BCL6 CTDSP2 RARA ZFHX4 COL6A2 PHLDA1 MRC2 VEGFA CD44 COL18A1
PHLDB2 ARL4C MELTF CDKN2A FLI1 KLF6 LFNG EPHA2 SERPINB8 BMP4 KRT18 CEBPD ICAM1 AKAP12 ALDH1A3 PRSS23 RSPO3 SPARC HAND2 TGFBR2 TPM1 EDN1 ANGPT1 FSTL1 GLI2
IRS1 BNC2 AUTS2 CDH11 ARID5B TRIB1 CASZ1 MLF2 NTN1 PRKCSH POSTN MGLL MEST CEBPA PDPK1 PLPPR3 CCL2 PTGER4 SEMA6A LIFR EFNA1 NEDD9 CAVIN2 SNAI1 UNC5B
EBF2 IGFBP4 KIF26B PRNP FZD9 ABLIM1 RGS2 PAX6 SEMA3C PTX3 COL4A1 HAS2 HLX SMAD6 FBN1 NR4A2 FOXA1 LAMB1 FOXF1 INHBB ALDH1A2 ZMIZ1 NRP1
